Organism: Mus musculus
Source: miEAA, miRTarBase mature

microRNAs (12):
mmu-miR-149-5p, mmu-miR-1897-5p, mmu-miR-425-5p, mmu-miR-129-5p, mmu-miR-9-5p, mmu-miR-320-3p, mmu-miR-5125, mmu-miR-22-3p, mmu-miR-489-3p, mmu-miR-324-3p, mmu-miR-878-3p, mmu-miR-5116

microRNA set: Zzz3
